amino acid transmembrane import into vacuole
Aspergillus nidulans FGSC A4, Gene Ontology annotations

The directed movement of amino acids into the vacuole across the vacuolar membrane.

Identifier: GO:0032975
Synonyms: vacuolar amino acid import
Parent terms: is a amino acid transmembrane transport; is a vacuolar transmembrane transport
Child terms with annotated genes: basic amino acid transmembrane import into vacuole (2); neutral amino acid transmembrane import into vacuole (1); glutamate transmembrane import into vacuole (1); L-tyrosine transmembrane import into vacuole (1)
Aspect: biological process
Evidence codes: IEA electronic annotation

Genes annotated directly (1):
- ANIA_10338 (putative amino acid transporter): involved in, IEA

Further genes annotated to more specific terms (1):
- ANIA_03665 (sulfate transporter family protein)
